# Splenic Littoral Cell, spleen

Organism: Homo sapiens
Source: Human Reference Atlas ASCT+B tables
Organ: spleen
References: Jiajing Qiu, Xiaoli Wang, Mohamed E Salama, Ronald Hoffman; Characterization and Isolation of Splenic Littoral Cells, a Possible Cellular Niche for Extramedullary Hematopoiesis in Myelofibrosis. Blood 2015; 126 (23): 3594. DOI: DOI: 10.1182/blood.V126.23.3594.3594; https://doi.org/10.1182/blood.V126.23.3594.3594; https://doi.org/10.4049/jimmunol.1103086; https://doi.org/10.1182/bloodadvances.2017015073

Gene markers (5):
FHOD1+, ACKR1+, CD8a+, vWF+, PECAM1+

Protein markers (10):
- CD172a+
- CD8a+
- FHOD1+
- CD206+
- CD21-
- CD3-
- CD45-
- CD14-
- CD34-
- CD31+

Located in: Splenic Sinusoid
